Organism: Homo sapiens
Source: Harmonizome dataset GeneSigDB Published Gene Signatures
Set type: PubMedID
Association: gene-PubMedID associations by PubMedID of publication reporting gene signature
Measurement: association by data aggregation

Genes (15):
APC, APOA1, CASP3, CDCA3, CYP11B1, EGR1, FCER1G, GARIN1B, GPR143, HIPK2, HSPG2, IGFBP1, IGLL1, NIN, PCSK2

Gene set: 16707426-Table1
Study: PMID:16707426
Link: http://genesigdb.org/genesigdb/signaturedetail.jsp?signatureId=16707426-Table1
